GO term: nucleoside triphosphate diphosphatase activity
Species: Sus scrofa
Database: Gene Ontology annotations
Description: Catalysis of the reaction: a nucleoside triphosphate + H2O = a nucleotide + H+ + diphosphate.
Identifier: GO:0047429
Synonyms: nucleoside-triphosphate diphosphatase activity; nucleoside-triphosphate diphosphohydrolase activity; nucleoside-triphosphate pyrophosphatase activity
Parent terms: is a pyrophosphatase activity
Child terms with annotated genes: dUTP diphosphatase activity (1); 8-oxo-7,8-dihydroguanosine triphosphate pyrophosphatase activity (2); dATP diphosphatase activity (1); 8-oxo-7,8-dihydrodeoxyguanosine triphosphate pyrophosphatase activity (1); dITP diphosphatase activity (1); ITP diphosphatase activity (1); XTP diphosphatase activity (1); dCTP diphosphatase activity (1)
Aspect: molecular function
Evidence codes: IBA biological aspect of ancestor; IEA electronic annotation

Genes annotated directly (2):
- ASMTL (acetylserotonin O-methyltransferase like): enables, IEA; IBA
- ENPP3 (ectonucleotide pyrophosphatase/phosphodiesterase 3): enables, IEA; IBA

Genes annotated directly: enables, IEA (5):
DHX9, ENPP1, DCTPP1, NUDT15, ITPA

Further genes annotated to more specific terms (2):
- DUT (deoxyuridine triphosphatase)
- NUDT1 (nudix hydrolase 1)
